Organism: Homo sapiens
Source: Enrichr
Each entry lists genes read from a pathway figure of a published paper.

PMC7139637 F4: LATS2, BRD4, LATS1, SRC, MST1
PMC6453877 F3: SHMT2, COXFA4L2, PHGDH, SLC7A11, GCLM, SOD2
PMC6453877 F4: MXI1, BNIP3, TFAM, POLRMT, DELEC1
PMC6454697 F4: LATS2, LATS1, TAFAZZIN, MST1, DROSHA, DGCR8
PMC6456508 F8: IL1B, MYD88, COL1A1, IL6, TIRAP, BTK, TLR4
PMC6457004 F5: AXIN2, WNT7B, SOST, FGF2, FGF23
PMC6457711 F2: TRPM2, TRPC6, STIM1, TRPC1, TRPM8, RACK1, MTOR, MCU
PMC6458165 F1: PTPRE, OSM, CTSE, ADD2, NFKBID, ACR
PMC6458269 F1: IL33, IL27, TSLP, IL25, VIP
PMC6458279 F7: AKT1, TFEB, ATG10, ATG7, ATG5, ATG12
PMC6458848 F3: FABP3, MMP1, CPT2, ILK, LPL, APOC2, UCP1, MMP1A
PMC6459027 F1: THTPA, SLC25A19, ACP3, HACL1, TKT
PMC7798998 F2: MYD88, MAVS, TLR8, CGAS, TLR7, TLR3
PMC6460806 F2: RALB, RHEB, RALA, PTEN, PDK1, EGFR
PMC6942823 F6: MYD88, SRC, SYK, STAT3, IRAK1, FOS, TLR4, JAK2
PMC6461577 F8: MAVS, STAT1, STAT3, IRF3, IRF7, IFNAR1, IDO1
PMC6462347 F5: FH, MTRR, GART, MTR, DHFR, FLNB
PMC4861365 F1: FANCI, RAD51, FANCD2, USP1, BRCA1, BRCA2, ATR, ATRIP
PMC4354890 F1: PCNA, DDT, MCM4, ATR, ATRIP
PMC6407368 F2: GSK3B, CRTC2, SIK2, DYRK1A, MARK2
PMC6466196 F1: STAT1, STAT3, STAT6, JAK3, TYK2, JAK1, JAK2
PMC6467053 F2: BMPR2, EPO, STAT1, STAT3, TYK2, TYR, JAK1, JAK2
PMC6468516 F2: EGF, GAPDH-PS15, TGFA, GRB2, GAPDH, HK2, CS
PMC3443185 F1: PER2, PER1, CRY2, CRY1, CLOCK
PMC6470603 F8: TGFB1, SMAD3, SMAD2, COL3A1, TGFBR1
PMC2850885 F7: EGF, APC, HDAC1, CDH1, TYR, EGFR
PMC6470785 F5: ACLY, SRC, FLT1, FASN, STAT3, BAX, MTOR, IGF1R
PMC3077544 F2: GSK3B, PAK1, BAD, TSC2, ACAP1, MTOR, MDM2, SKP2
PMC5962695 F1: SPARC, PC, DAB1, MMP2, PCX, MMP3, VLDLR
PMC6471306 F1: STAT2, IRF3, IRF9, IFNLR1, IRF7, IFNAR1, IFNAR2
PMC2287275 F2: TLE1, HEY2, HEY1, HES1, BOK, MSC, HES3, HES5
PMC6471594 F3: IFT20, PDGFRB, PDGFRA, IFT88, PI3
PMC6471725 F6: PCNA, HNRNPK, AURKA, BAX, CDK1
PMC6471792 F3: EBP, IRS1, NEU1, NMBR, MMP9
PMC6186589 F1: RAB35, EPS15, AGR2, MTOR, ROR1, EGFR
PMC6473256 F8: FOXA2, SHH, SMO, SUFU, PTCH1, OLIG2, GLI2, GLI1
PMC5570368 F8: RXRA, PPARA, THRB, PPARG, NR3C1, PPARD
PMC6475670 F5: TRADD, TRAF1, FADD, TNF, TRAF2
PMC2911501 F2: SOCS3, IL6, CNTF, IRS1, STAT3, LIF, JAK2
PMC6359724 F2: G6PD, G6PDX, MXI1, MYC, BNIP3, PDK1

Collection: PFOCR Pathways 2023
